ectoderm (part 3 of 5)
Xenopus laevis, Alliance of Genome Resources curated wild-type expression

Primary germ layer that is the outer of the embryo's germ layers and gives rise to epidermis and neural tissue.

Identifier: XAO:0000001
Parent terms: is a primary germ layer

Genes expressed here, continued:
- hmgcs1.L: (NF stage 29 and 30, RNA in situ) PMID:15763213
- hmgn1.L: (NF stage 14, RNA in situ) PMID:18687117; (NF stage 28, RNA in situ) PMID:18687117; 2 more
- hmgn2.L (high mobility group nucleosomal binding domain 2 L homeolog): (NF stage 28, RNA in situ) PMID:15977180; (NF stage 14, RNA in situ) PMID:18687117; 3 more
- hmmr.L: (NF stage 17, RNA in situ) PMID:20044037; (NF stage 26, RNA in situ) PMID:20044037; 5 more
- hmox1.L: (NF stage 14 to 28, RNA in situ) PMID:19181189; (NF stage 37 and 38, RNA in situ) PMID:21069826; 3 more
- hmox2.S: (NF stage 14 to 28, RNA in situ) PMID:19181189
- hmx3.L: (NF stage 12.5 to 20, RNA in situ) PMID:15511636; (NF stage 15, RNA in situ) PMID:15511636; 1 more
- hnf1b.L: (NF stage 12 to 18, RNA in situ) PMID:7524626; (NF stage 19 to 20, RNA in situ) PMID:18418350; 1 more
- hnrnpa1.S: (NF stage 20, RNA in situ) PMID:18521943; (NF stage 25, RNA in situ) PMID:18521943
- hnrnpc.L: (NF stage 20, RNA in situ) PMID:18521943
- hnrnpk.S: (NF stage 15, RNA in situ) PMID:18725517; (NF stage 15, RNA in situ) PMID:24715458; 3 more
- hnrnpl.L: (NF stage 20, RNA in situ) PMID:18521943
- homez.L: (NF stage 12.5, RNA in situ) PMID:22001922; (NF stage 14, RNA in situ) PMID:22001922
- hoxa1.L: (NF stage 13 to 21, RNA in situ) PMID:27091726; (NF stage 15, RNA in situ) PMID:7851655; 6 more
- hoxa11.S: (NF stage 32, RNA in situ) PMID:11472855
- hoxa13.S: (NF stage 39, RNA in situ) PMID:11472855; (NF stage 32, RNA in situ) PMID:11472855
- hoxa2.L: (NF stage 18, RNA in situ) PMID:16222714; (NF stage 37 and 38, RNA in situ) PMID:20667918; 8 more
- hoxa3.S: (NF stage 24, RNA in situ) PMID:23172757; (NF stage 24, RNA in situ) PMID:15930115; 3 more
- hoxa5.S: (NF stage 20, RNA in situ) PMID:20209433; (NF stage 32, RNA in situ) PMID:20209433
- hoxa7.L: (NF stage 12.5, RNA in situ) PMID:15031117; (NF stage 11.5 to 12.5, RNA in situ) PMID:22252486; 1 more
- hoxa9.S: (NF stage 32, RNA in situ) PMID:11472855; (NF stage 39, RNA in situ) PMID:11472855
- hoxb1.L: (NF stage 14, RNA in situ) PMID:7813770; (NF stage 14, RNA in situ) PMID:15930115; 12 more
- hoxb2.S: (NF stage 29 and 30, RNA in situ) PMID:16222714; (NF stage 22, RNA in situ) PMID:15930115; 2 more
- hoxb3.S: (NF stage 14, RNA in situ) PMID:7813770; (NF stage 13 to 16, RNA in situ) PMID:30157169; 5 more
- hoxb4.L: (NF stage 15, RNA in situ) PMID:28399140
- hoxb4.S: (NF stage 11 to 13, RNA in situ) PMID:19623617; (NF stage 12, RNA in situ) PMID:19623617; 4 more
- hoxb5.L: (NF stage 29 and 30, RNA in situ) PMID:28791673
- hoxb5.S: (NF stage 29 and 30, RNA in situ) PMID:28791673
- hoxb7.S: (NF stage 32, RNA in situ) PMID:21526205; (NF stage 25, RNA in situ) PMID:7813770
- hoxb9.L: (NF stage 14 to 18, RNA in situ) PMID:29038306; (NF stage 13 to 21, RNA in situ) PMID:10882064; 2 more
- hoxc10.L: (NF stage 28 to 29/30, RNA in situ) PMID:21763769
- hoxc12.L: (NF stage 32, RNA in situ) PMID:11472855; (NF stage 39, RNA in situ) PMID:11472855
- hoxc6.S: (NF stage 20, RNA in situ) PMID:16644189; (NF stage 20, RNA in situ) PMID:20209433; 16 more
- hoxc8.S: (NF stage 17, RNA in situ) PMID:12617829
- hoxd1.S: (NF stage 12.5, RNA in situ) PMID:19141675; (NF stage 12.5, RNA in situ) PMID:7851655; 20 more
- hoxd10.L: (NF stage 32, RNA in situ) PMID:11472855; (NF stage 39, RNA in situ) PMID:11472855; 1 more
- hoxd3.L: (NF stage 22, RNA in situ) PMID:15930115; (NF stage 13, RNA in situ) PMID:20209433; 2 more
- hoxd4.L: (NF stage 18 to 19, RNA in situ) PMID:22291023; (NF stage 22, RNA in situ) PMID:15930115; 1 more
- hoxd9.S: (NF stage 32, RNA in situ) PMID:11472855; (NF stage 20 to 32, RNA in situ) PMID:11472855; 1 more
- hprt1.L: (NF stage 10 to 20, RNA in situ) PMID:25403746
- hras.L: (NF stage 15 to 20, RNA in situ) PMID:28634230
- hs6st1.L: (NF stage 17 to 18, RNA in situ) PMID:36739958
- hsd17b10.L: (NF stage 19, RNA in situ) PMID:20077426; (NF stage 12.5, RNA in situ) PMID:20077426
- hsp30c.L: (NF stage 28, RNA in situ) PMID:10570468
- hsp90b1.L: (NF stage 29 and 30, RNA in situ) PMID:9831640
- hspa5.S: (NF stage 15, RNA in situ) PMID:25398881; (NF stage 22, RNA in situ) PMID:25398881; 2 more
- hspa9.L: (NF stage 10, RNA in situ) PMID:26335666; (NF stage 24, RNA in situ) PMID:26335666; 1 more
- htra1.L: (NF stage 26, RNA in situ) PMID:38634469; (NF stage 17, RNA in situ) PMID:38634469
- htra1.S: (NF stage 26, RNA in situ) PMID:17681134; (NF stage 26, RNA in situ) PMID:25758225; 5 more
- htra4.L: (NF stage 28 to 29/30, RNA in situ) PMID:22196400
- hunk.L: (NF stage 29 and 30, RNA in situ) PMID:16790480; (NF stage 17, RNA in situ) PMID:16790480
- hyal2.L: (NF stage 17, RNA in situ) PMID:11804776; (NF stage 7 to 9, RNA in situ) PMID:11804776
- id2.L: (NF stage 37 and 38, RNA in situ) PMID:14651922; (NF stage 18, RNA in situ) PMID:16109038; 3 more
- id3.L: (NF stage 14, RNA in situ) PMID:7734394; (NF stage 12.5, RNA in situ) PMID:15769946; 16 more
- id4.S: (NF stage 19, RNA in situ) PMID:14651922; (NF stage 17, RNA in situ) PMID:14651922; 2 more
- ier2.S: (NF stage 2 (2-cell), RNA in situ) PMID:22252488
- igf2bp3.L: (NF stage 21, RNA in situ) PMID:14522877; (NF stage 21, RNA in situ) PMID:10525192; 5 more
- igf3.L: (NF stage 37 and 38, RNA in situ) PMID:24733901
- igfbpl1.L: (NF stage 18, RNA in situ) PMID:16894599; (NF stage 15, RNA in situ) PMID:16894599
- ihh.S: (NF stage 23, RNA in situ) PMID:22309705; (NF stage 28, RNA in situ) PMID:7671800; 2 more
- ilk.S: (NF stage 10, RNA in situ) PMID:15773899
- impact.L: (NF stage 28, RNA in situ) PMID:10066441
- inhbb.L (inhibin subunit beta B L homeolog): (NF stage 15, RNA in situ) PMID:21529371; (NF stage 20, RNA in situ) PMID:9842714; 1 more
- inka1.L: (NF stage 18, RNA in situ) PMID:16109038; (NF stage 19, RNA in situ) PMID:18287203
- inka1.S: (NF stage 25, RNA in situ) PMID:17314132; (NF stage 19, RNA in situ) PMID:18287203; 2 more
- insm1.L: (NF stage 24, RNA in situ) PMID:18627098; (NF stage 11 to 13, RNA in situ) PMID:18627098; 1 more
- insr.L: (NF stage 10.5, RNA in situ) PMID:10446274; (NF stage 13, RNA in situ) PMID:10446274; 2 more
- ints13.L: (NF stage 10, RNA in situ) PMID:36229431; (NF stage 17, RNA in situ) PMID:36229431
- ipo5.L: (NF stage 16, RNA in situ) PMID:10906471; (NF stage 29 and 30 to 44, RNA in situ) PMID:10906471
- ipo5.S: (NF stage 16, RNA in situ) PMID:10906471; (NF stage 29 and 30, RNA in situ) PMID:10906471; 2 more
- ipo7.L: (NF stage 27 to 28, RNA in situ) PMID:10906471
- irf6.S: (NF stage 10.5, RNA in situ) PMID:19013452; (NF stage 18, RNA in situ) PMID:19013452
- irs1.L: (NF stage 17, RNA in situ) PMID:21574211; (NF stage 13, RNA in situ) PMID:21574211; 1 more
- irs1.S (insulin receptor substrate 1 S homeolog): (NF stage 37 and 38, RNA in situ) PMID:24733901
- irx1.L: (NF stage 35 and 36, RNA in situ) PMID:17875669; (NF stage 18, RNA in situ) PMID:27940157; 15 more
- irx1.S: (NF stage 18, RNA in situ) PMID:27940157
- irx2.L: (NF stage 10, RNA in situ) PMID:19268445; (NF stage 35 and 36 to 37/38, RNA in situ) PMID:18715948; 5 more
- irx3.L: (NF stage 12.5 to 13, RNA in situ) PMID:27091726; (NF stage 15, RNA in situ) PMID:25468942; 13 more
- irx4.L: (NF stage 14 to 15, RNA in situ) PMID:19268445
- irx5.L: (NF stage 14 to 15, RNA in situ) PMID:19268445
- isl1.L: (NF stage 24, RNA in situ) PMID:30797757; (NF stage 16 to 17, RNA in situ) PMID:28716930; 3 more
- isl1.S: (NF stage 20, RNA in situ) PMID:21763769; (NF stage 20, RNA in situ) PMID:18598690; 9 more
- isl2.L: (NF stage 14, RNA in situ) PMID:27576864; (NF stage 24, RNA in situ) PMID:27576864; 3 more
- ism1.L (isthmin 1 L homeolog): (NF stage 29 and 30, RNA in situ) PMID:12128218; (NF stage 28, RNA in situ) PMID:29162626; 7 more
- itga5.L: (NF stage 32, RNA in situ) PMID:7619730; (NF stage 14 to 15, RNA in situ) PMID:7619730; 4 more
- itga6.L: (NF stage 12.5, RNA in situ) PMID:8756298; (NF stage 11.5, RNA in situ) PMID:8756298; 2 more
- itgb3.L: (NF stage 17, RNA in situ) PMID:7693527; (NF stage 17 to 18, RNA in situ) PMID:7693527
- itln2.L: (NF stage 14, RNA in situ) PMID:19013452; (NF stage 32, RNA in situ) PMID:26546114
- jag1.L: (NF stage 29 and 30, RNA in situ) PMID:9533951; (NF stage 28, RNA in situ) PMID:19793883
- jak2.L: (NF stage 15 to 20, RNA in situ) PMID:28634230
- jmjd6.L: (NF stage 17 to 20, RNA in situ) PMID:26157142; (NF stage 8 to 10.5, RNA in situ) PMID:26157142; 1 more
- jun.L: (NF stage 25 to 32, RNA in situ) PMID:11044605; (NF stage 17 to 21, RNA in situ) PMID:11044605; 2 more
- kalrn.L: (NF stage 21, RNA in situ) PMID:30844509; (NF stage 23, RNA in situ) PMID:30844509; 2 more
- kansl2.S: (NF stage 18, RNA in situ) PMID:15893974
- kazald1.S: (NF stage 24 to 29/30, RNA in situ) PMID:16894599; (NF stage 26, RNA in situ) PMID:16894599; 1 more
- kazn.S: (NF stage 19, RNA in situ) PMID:22028074; (NF stage 12, RNA in situ) PMID:22028074
- kcna4.L: (NF stage 39, RNA in situ) PMID:25646081
- kcnab2.L (potassium channel, voltage gated subfamily A regulatory beta subunit 2 L homeolog): (NF stage 28 to 29/30, RNA in situ) PMID:10594054; (NF stage 29 and 30, RNA in situ) PMID:10594054
- kcnab3.L: (NF stage 24, RNA in situ) PMID:10594054
- kcnip1.L: (NF stage 1 to 35/36, RNA in situ) PMID:25499267
- kcnj2.L: (NF stage 14, RNA in situ) PMID:26864374; (NF stage 27, RNA in situ) PMID:26864374; 1 more
- kcnj8.L: (NF stage 26, RNA in situ) PMID:12454924
- kcnq1.L: (NF stage 22, RNA in situ) PMID:18931301; (NF stage 26, RNA in situ) PMID:18931301; 2 more
- kctd15.L: (NF stage 17, RNA in situ) PMID:22811273; (NF stage 15, RNA in situ) PMID:22811273; 5 more
- kdelr2.L: (NF stage 28, RNA in situ) PMID:16531414
- kdm1a.L: (NF stage 15 to 20, RNA in situ) PMID:28634230
- kdm2b.L: (NF stage 20, RNA in situ) PMID:26327321; (NF stage 26, RNA in situ) PMID:26327321
- kdm3a.L: (NF stage 15 to 20, RNA in situ) PMID:28634230; (NF stage 18, RNA in situ) PMID:29042477; 1 more
- kdm4a.L: (NF stage 20, RNA in situ) PMID:25576027; (NF stage 17, RNA in situ) PMID:25576027
- kdm4a.S: (NF stage 15 to 20, RNA in situ) PMID:28634230
- kdm5b.L: (NF stage 15 to 20, RNA in situ) PMID:28634230
- kdr.L: (NF stage 22, RNA in situ) PMID:20235229; (NF stage 22, RNA in situ) PMID:28584091; 3 more
- khdrbs1.S: (NF stage 32, RNA in situ) PMID:18521943; (NF stage 20, RNA in situ) PMID:18521943; 1 more
- khsrp.L: (NF stage 24 to 66, RNA in situ) PMID:16527256; (NF stage 16, RNA in situ) PMID:16527256
- KIAA1210.L: (NF stage 28, RNA in situ) PMID:27389986; (NF stage 21 to 28, RNA in situ) PMID:27389986; 2 more
- kidins220.L: (NF stage 27, RNA in situ) PMID:24307304; (NF stage 37 and 38, RNA in situ) PMID:24307304; 1 more
- kif11.L: (NF stage 15, RNA in situ) PMID:24357413; (NF stage 14, RNA in situ) PMID:24357413; 5 more
- kif13b.L: (NF stage 20, RNA in situ) PMID:21029731; (NF stage 28, RNA in situ) PMID:21029731
- kirrel1.L: (NF stage 35 and 36, RNA in situ) PMID:20431116
- kirrel2.L: (NF stage 14, RNA in situ) PMID:16916602; (NF stage 18, RNA in situ) PMID:16109038
- klf11.L: (NF stage 25, RNA in situ) PMID:26198170; (NF stage 32, RNA in situ) PMID:26198170; 1 more
- klf17.1.S: (NF stage 15, RNA in situ) PMID:20172647; (NF stage 14, RNA in situ) PMID:16916602; 1 more
- klf17.L: (NF stage 18, RNA in situ) PMID:11566106; (NF stage 15 to 17, RNA in situ) PMID:21069826; 11 more
- klf2.L: (NF stage 33 and 34, RNA in situ) PMID:26198170; (NF stage 10.5, RNA in situ) PMID:26198170
- klf4.L: (NF stage 26 to 27, RNA in situ) PMID:23637333
- klf5.L (KLF transcription factor 5 L homeolog): (NF stage 15, RNA in situ) PMID:26198170; (NF stage 28 to 41, RNA in situ) PMID:26198170
- klf6.L: (NF stage 29 and 30 to 40, RNA in situ) PMID:26198170; (NF stage 17, RNA in situ) PMID:26198170; 1 more
- klf7.L: (NF stage 25, RNA in situ) PMID:26198170; (NF stage 32, RNA in situ) PMID:26198170
- klf8.L: (NF stage 25, RNA in situ) PMID:26198170; (NF stage 15, RNA in situ) PMID:26198170
- klhl25.L (kelch like family member 25 L homeolog): (NF stage 13 to 21, RNA in situ) PMID:12972004; (NF stage 10 to 12.5, RNA in situ) PMID:12972004
- kmt2d.L: (NF stage 14, RNA in situ) PMID:30980591; (NF stage 17, RNA in situ) PMID:30980591
- kmt5b.L: (NF stage 17, RNA in situ) PMID:23382689; (NF stage 24 to 25, RNA in situ) PMID:23382689; 1 more
- kmt5c.L: (NF stage 21 to 22, RNA in situ) PMID:23382689; (NF stage 24 to 25, RNA in situ) PMID:23382689; 3 more
- kras.L: (NF stage 15 to 20, RNA in situ) PMID:28634230
- kremen1.S: (NF stage 18, RNA in situ) PMID:12421700; (NF stage 28, RNA in situ) PMID:12421700; 1 more
- krt12.2.S: (NF stage 40, RNA in situ) PMID:20941778; (NF stage 28, RNA in situ) PMID:20941778
- krt12.4.L: (NF stage 20, RNA in situ) PMID:18775422; (NF stage 20, RNA in situ) PMID:16360041; 97 more
- krt12.5.S: (NF stage 15, RNA in situ) PMID:16319115
- krt18.L: (NF stage 33 and 34, RNA in situ) PMID:15977180
- krt7.L: (NF stage 10.5, RNA in situ) PMID:9831640; (NF stage 10 to 12.5, RNA in situ) PMID:16916602; 2 more
- krt70.L: (NF stage 14, RNA in situ) PMID:16916602; (NF stage 10 to 12.5, RNA in situ) PMID:17428460; 1 more
- krt70.S: (NF stage 13 to 16, RNA in situ) PMID:21069826; (NF stage 18, RNA in situ) PMID:21958745; 5 more
- lamb1.S: (NF stage 32, RNA in situ) PMID:21526205
- larp6.L: (NF stage 20, RNA in situ) PMID:28344782; (NF stage 14, RNA in situ) PMID:28344782
- lbh.L: (NF stage 13, RNA in situ) PMID:15935340; (NF stage 15 to 16, RNA in situ) PMID:15935340
- lbx1.L: (NF stage 17, RNA in situ) PMID:16339190; (NF stage 26 to 37/38, RNA in situ) PMID:16339190; 4 more
- lef1.L: (NF stage 22, RNA in situ) PMID:9739131; (NF stage 31, RNA in situ) PMID:9739131; 1 more
- lemd3.S: (NF stage 14 to 16, RNA in situ) PMID:12642484; (NF stage 10 to 12.5, RNA in situ) PMID:12642484; 1 more
- letm1.L: (NF stage 35 and 36, RNA in situ) PMID:31031646
- lfng.L: (NF stage 29 and 30, RNA in situ) PMID:9533951
- lgals3.L: (NF stage 16 to 29/30, RNA in situ) PMID:12538594
- lgals4.2.L: (NF stage 13, RNA in situ) PMID:17706467; (NF stage 33 and 34, RNA in situ) PMID:17706467; 1 more
- lgals9.L: (NF stage 27 to 31, RNA in situ) PMID:22826267; (NF stage 24, RNA in situ) PMID:22826267
- lhx1.L: (NF stage 32, RNA in situ) PMID:21526205; (NF stage 17 to 18, RNA in situ) PMID:7914163; 13 more
- lhx2.S: (NF stage 13, RNA in situ) PMID:19703558; (NF stage 13, RNA in situ) PMID:12944429; 3 more
- lhx3.L: (NF stage 24 to 26, RNA in situ) PMID:8103491; (NF stage 24, RNA in situ) PMID:15053979; 5 more
- lhx5.L: (NF stage 14, RNA in situ) PMID:27576864; (NF stage 17, RNA in situ) PMID:27576864
- lhx5.S: (NF stage 10.5, RNA in situ) PMID:26013826; (NF stage 11, RNA in situ) PMID:7649385
- lims1.S: (NF stage 16, RNA in situ) PMID:18007592
- lmnb3.L: (NF stage 16, RNA in situ) PMID:29158442
- lmo1.L: (NF stage 14, RNA in situ) PMID:10603358; (NF stage 12.5, RNA in situ) PMID:10603358; 1 more
- lmo3.L: (NF stage 18, RNA in situ) PMID:10603358
- lmo4.S: (NF stage 14 to 15, RNA in situ) PMID:22119055; (NF stage 17 to 19, RNA in situ) PMID:22119055
- lmx1b.S (LIM homeobox transcription factor 1, beta, gene 1 S homeolog): (NF stage 19, RNA in situ) PMID:12755330; (NF stage 13, RNA in situ) PMID:12755330; 5 more
- lpar1.S: (NF stage 18, RNA in situ) PMID:25002680; (NF stage 18 to 25, RNA in situ) PMID:25002680; 1 more
- lpar2.S: (NF stage 25, RNA in situ) PMID:25002680; (NF stage 28, RNA in situ) PMID:25002680; 1 more
- lpar5.L: (NF stage 6 (32-cell), RNA in situ) PMID:20712001
- lpar6.S: (NF stage 17, RNA in situ) PMID:24204686; (NF stage 9, RNA in situ) PMID:24204686
- lrig3.S: (NF stage 12 to 15, RNA in situ) PMID:18287203; (NF stage 18, RNA in situ) PMID:15614765; 1 more
- lrp2.L: (NF stage 16, RNA in situ) PMID:33500317; (NF stage 13, RNA in situ) PMID:33500317; 1 more
- lrpap1.L: (NF stage 18 to 28, RNA in situ) PMID:29877571; (NF stage 22, RNA in situ) PMID:29877571; 1 more
- lrrn1.L: (NF stage 18, RNA in situ) PMID:15893974
- ltbp1.S: (NF stage 42, RNA in situ) PMID:12142025
- lyn.L: (NF stage 10 to 11, RNA in situ) PMID:19123139; (NF stage 16, RNA in situ) PMID:19123139
- mab21l2.L: (NF stage 18 to 19, RNA in situ) PMID:27576864; (NF stage 28, RNA in situ) PMID:27576864; 3 more
- mab21l3.S: (NF stage 10.5, RNA in situ) PMID:22609272; (NF stage 10 to 12.5, RNA in situ) PMID:21069826; 3 more
- mafb.S: (NF stage 24, RNA in situ) PMID:11231068; (NF stage 22 to 32, RNA in situ) PMID:12112470; 7 more
- magainins.L: (NF stage 8, RNA in situ) PMID:12454924
- mamdc2.L: (NF stage 63, RNA in situ) PMID:9806769
- maml1.L: (NF stage 15, RNA in situ) PMID:14584777; (NF stage 20, RNA in situ) PMID:14584777; 2 more
- map3k20.L: (NF stage 37 and 38, RNA in situ) PMID:22764049
- mapk1.S: (NF stage 7, RNA in situ) PMID:11087625; (NF stage 15 to 16, RNA in situ) PMID:11087625; 6 more
- mapk11.L: (NF stage 28, RNA in situ) PMID:19933839
- mapk15.L: (NF stage 16, RNA in situ) PMID:25823377
- mapk6.L: (NF stage 12, RNA in situ) PMID:29674317; (NF stage 33 and 34, RNA in situ) PMID:29674317; 3 more
- marcksl1.L: (NF stage 11.5, RNA in situ) PMID:11732841; (NF stage 20, RNA in situ) PMID:11732841; 1 more
- marveld3.L: (NF stage 18, RNA in situ) PMID:29352236; (NF stage 15, RNA in situ) PMID:27870636; 1 more
- mbd3.S: (NF stage 19, RNA in situ) PMID:15063177; (NF stage 23, RNA in situ) PMID:15063177
- mcc.L: (NF stage 18 to 24, RNA in situ) PMID:25183869; (NF stage 25, RNA in situ) PMID:25183869; 1 more
- mcl1.L: (NF stage 11 to 13, RNA in situ) PMID:32141178; (NF stage 14 to 16, RNA in situ) PMID:32141178; 1 more
- mcrs1.L: (NF stage 15 to 18, RNA in situ) PMID:21089078; (NF stage 17 to 21, RNA in situ) PMID:21089078; 1 more
- mecom.L: (NF stage 33 and 34 to 35/36, RNA in situ) PMID:25446030; (NF stage 21 to 22, RNA in situ) PMID:16574097; 9 more
- mecp2.S: (NF stage 15, RNA in situ) PMID:14536082; (NF stage 10.5, RNA in situ) PMID:14536082; 1 more
- med27.L: (NF stage 19 to 32, RNA in situ) PMID:12112470
- mef2a.L: (NF stage 40, RNA in situ) PMID:19389348; (NF stage 16 to 20, RNA in situ) PMID:19389348
- mef2c.L: (NF stage 19 to 22, RNA in situ) PMID:19389348; (NF stage 15 to 20, RNA in situ) PMID:19660447; 4 more
- mef2d.S: (NF stage 32, RNA in situ) PMID:19389348; (NF stage 15, RNA in situ) PMID:19660447; 5 more
- meis3.L: (NF stage 10.5, RNA in situ) PMID:22399680; (NF stage 22, RNA in situ) PMID:19944089; 11 more
- mex3b.L: (NF stage 18, RNA in situ) PMID:19542354
- mfap2.L: (NF stage 24, RNA in situ) PMID:24360908; (NF stage 15, RNA in situ) PMID:24360908; 2 more
- mid1.L: (NF stage 15, RNA in situ) PMID:20534674; (NF stage 20, RNA in situ) PMID:20534674; 2 more
- mid1ip1.S: (NF stage 18, RNA in situ) PMID:17961536
- midn.L: (NF stage 18, RNA in situ) PMID:20503379; (NF stage 11, RNA in situ) PMID:20503379
- mief1.S: (NF stage 14 to 18, RNA in situ) PMID:24155242; (NF stage 8 to 9, RNA in situ) PMID:24155242; 1 more
- mif.L: (NF stage 13, RNA in situ) PMID:15024012; (NF stage 15, RNA in situ) PMID:15024012
- mig30.L: (NF stage 17, RNA in situ) PMID:16894599; (NF stage 14 to 15, RNA in situ) PMID:16894599
- mitf.L: (NF stage 19, RNA in situ) PMID:21538684
- mitf.S: (NF stage 27, RNA in situ) PMID:15108314
- mlec.S: (NF stage 20, RNA in situ) PMID:18524852; (NF stage 18, RNA in situ) PMID:18524852; 1 more
- mmp11.L (matrix metallopeptidase 11 L homeolog): (NF stage 62, RNA in situ) PMID:9806769
- mmp14.L (matrix metallopeptidase 14 L homeolog): (NF stage 15 to 17, RNA in situ) PMID:30079980; (NF stage 18 to 19, RNA in situ) PMID:30079980; 5 more
- mmp15.L: (NF stage 32, RNA in situ) PMID:15305302
- mmp28.L: (NF stage 21, RNA in situ) PMID:24360906; (NF stage 17, RNA in situ) PMID:24360906; 1 more
- mnt.L (MAX network transcriptional repressor L homeolog): (NF stage 19, RNA in situ) PMID:15973701; (NF stage 19 to 23, RNA in situ) PMID:15973701; 2 more
- mnx1.L: (NF stage 18, RNA in situ) PMID:29042477; (NF stage 17, RNA in situ) PMID:21035438; 1 more
- mpo.L: (NF stage 35 and 36, RNA in situ) PMID:21069823
- msi1.L: (NF stage 15 to 20, RNA in situ) PMID:28634230
- mst1.L: (NF stage 13 to 15, RNA in situ) PMID:8808403; (NF stage 11 to 13, RNA in situ) PMID:9070247; 2 more
- mst1.S: (NF stage 10.5 to 12.5, RNA in situ) PMID:9025073; (NF stage 14, RNA in situ) PMID:9025073; 6 more
- mst1r.L: (NF stage 14, RNA in situ) PMID:8702427; (NF stage 15, RNA in situ) PMID:9070247; 2 more
- msx1.L (msh homeobox 1 L homeolog): (NF stage 16, RNA in situ) PMID:21035438; (NF stage 16, RNA in situ) PMID:14681193; 59 more
- msx1.S: (NF stage 11 to 13, RNA in situ) PMID:15691759; (NF stage 12.5 to 16, RNA in situ) PMID:15691759; 2 more
- msx2.L: (NF stage 15, RNA in situ) PMID:30002130; (NF stage 14 to 16, RNA in situ) PMID:16586351; 6 more
- mta1.L: (NF stage 15 to 20, RNA in situ) PMID:28634230
- mtor.L: (NF stage 37 and 38, RNA in situ) PMID:24733901; (NF stage 20 to 24, RNA in situ) PMID:21069826; 2 more
- mtss1.2.L: (NF stage 17, RNA in situ) PMID:21471152; (NF stage 35 and 36, RNA in situ) PMID:21471152; 3 more
- mturn.S: (NF stage 20, RNA in situ) PMID:24095902; (NF stage 9 to 31, RNA in situ) PMID:24095902; 1 more
- muc2l.L: (NF stage 12, RNA in situ) PMID:8850563
- mustn1.L: (NF stage 39, RNA in situ) PMID:22281807
- mxd1.L: (NF stage 13, RNA in situ) PMID:15973701; (NF stage 17, RNA in situ) PMID:15973701; 2 more
- mxd3.L: (NF stage 20, RNA in situ) PMID:15973701
- mxd4.S (MAX dimerization protein 4 S homeolog): (NF stage 16, RNA in situ) PMID:10373021; (NF stage 24, RNA in situ) PMID:10373021
- mxi1.L: (NF stage 10.5, RNA in situ) PMID:16457797; (NF stage 16, RNA in situ) PMID:16457797; 6 more
- mybl2.S: (NF stage 17, RNA in situ) PMID:10187816; (NF stage 24, RNA in situ) PMID:10187816
- myc.L: (NF stage 22, RNA in situ) PMID:18469221; (NF stage 13, RNA in situ) PMID:27343897; 7 more
- myc.S: (NF stage 20, RNA in situ) PMID:20047651; (NF stage 13 to 21, RNA in situ) PMID:18469221; 14 more
- mycn.S: (NF stage 11 to 42, RNA in situ) PMID:21465669
- myf5.L (myogenic factor 5 L homeolog): (NF stage 28, RNA in situ) PMID:22954963; (NF stage 31, RNA in situ) PMID:17320852; 2 more
- myf6.L: (NF stage 14, RNA in situ) PMID:20209434
- myh9.L (myosin heavy chain 9 L homeolog): (NF stage 33 and 34, RNA in situ) PMID:15977180
- myl11.L: (NF stage 18, RNA in situ) PMID:12454933
- myo10.2.S (myosin 10, gene 2 S homeolog): (NF stage 28, RNA in situ) PMID:28870996; (NF stage 18, RNA in situ) PMID:16109038; 6 more
- myo10.L: (NF stage 35 and 36, RNA in situ) PMID:19718754; (NF stage 16, RNA in situ) PMID:19718754; 5 more
- myod1.S: (NF stage 12 to 18, RNA in situ) PMID:21074636; (NF stage 31, RNA in situ) PMID:19123139; 4 more
- myos.L: (NF stage 37 and 38, RNA in situ) PMID:17554683
- myt1.L: (NF stage 10.5 to 13, RNA in situ) PMID:12385752; (NF stage 12.5, RNA in situ) PMID:22001922; 1 more
- myt1.S: (NF stage 29 and 30, RNA in situ) PMID:8735940; (NF stage 18, RNA in situ) PMID:12441293; 10 more
- n4bp3.L: (NF stage 23, RNA in situ) PMID:28104388; (NF stage 17, RNA in situ) PMID:28104388; 4 more
- n4bp3.S: (NF stage 17, RNA in situ) PMID:24044555; (NF stage 20, RNA in situ) PMID:24044555
- nap1l1.S: (NF stage 10.5, RNA in situ) PMID:14550533; (NF stage 12, RNA in situ) PMID:19210784; 7 more
- nasp.L: (NF stage 16, RNA in situ) PMID:29158442
- nasp.S: (NF stage 29 and 30, RNA in situ) PMID:15614765; (NF stage 18, RNA in situ) PMID:15614765
- nat8.6.S: (NF stage 12, RNA in situ) PMID:11397015
- nbl1.L: (NF stage 29 and 30 to 37/38, RNA in situ) PMID:11520677; (NF stage 25, RNA in situ) PMID:11520677
- ncam1.L: (NF stage 13 to 21, RNA in situ) PMID:27343897; (NF stage 28, RNA in situ) PMID:25209246; 4 more
- ncam1.S: (NF stage 15 to 16, RNA in situ) PMID:20534674; (NF stage 21, RNA in situ) PMID:22691402; 21 more
- ncoa2.S: (NF stage 16 to 20, RNA in situ) PMID:10704837; (NF stage 10, RNA in situ) PMID:10704837
- ncor1.S (nuclear receptor corepressor 1 S homeolog): (NF stage 10.25 to 14, RNA in situ) PMID:11511542
- ncor2.S: (NF stage 10.25 to 14, RNA in situ) PMID:11511542
- ndp.S: (NF stage 9, RNA in situ) PMID:22448144
- nectin2.L: (NF stage 14, RNA in situ) PMID:16916602; (NF stage 18, RNA in situ) PMID:22110059; 2 more
- nedd4.L: (NF stage 17, RNA in situ) PMID:28104388; (NF stage 23, RNA in situ) PMID:28104388; 2 more
- nedd9.S (neural precursor cell expressed, developmentally down-regulated 9 S homeolog): (NF stage 13 to 29/30, RNA in situ) PMID:15763213
- neff1.L: (NF stage 22, RNA in situ) PMID:10870090
- nelfa.L: (NF stage 25, RNA in situ) PMID:31031646; (NF stage 39, RNA in situ) PMID:31031646; 2 more
- nemp1.S: (NF stage 13, RNA in situ) PMID:19167377; (NF stage 20, RNA in situ) PMID:19167377; 1 more
- neo1.L: (NF stage 13 to 19, RNA in situ) PMID:19036958
- nes.S: (NF stage 15 to 20, RNA in situ) PMID:28634230
- net1.L: (NF stage 18, RNA in situ) PMID:15008826; (NF stage 11, RNA in situ) PMID:15008826
- neurl1.L: (NF stage 4 (8-cell) to 23, RNA in situ) PMID:11740941
- neurod1.L: (NF stage 26 to 31, RNA in situ) PMID:28947179; (NF stage 17, RNA in situ) PMID:18571637; 30 more
- neurod1.S: (NF stage 14, RNA in situ) PMID:18571637; (NF stage 16, RNA in situ) PMID:18571637
- neurod4.L: (NF stage 14, RNA in situ) PMID:26084567; (NF stage 10.5 to 13, RNA in situ) PMID:12385752; 4 more
- neurog1.L: (NF stage 15, RNA in situ) PMID:19161242; (NF stage 26 to 31, RNA in situ) PMID:28947179; 15 more
- neurog2.L: (NF stage 25, RNA in situ) PMID:10603358; (NF stage 11.5 to 12, RNA in situ) PMID:27091726; 42 more
- neurog2.S: (NF stage 21, RNA in situ) PMID:16397897
- neurog3.S: (NF stage 14 to 16, RNA in situ) PMID:19161242; (NF stage 12, RNA in situ) PMID:19161242; 1 more
- nf2.L: (NF stage 10, RNA in situ) PMID:26344136; (NF stage 15, RNA in situ) PMID:26344136
- nf2.S: (NF stage 15, RNA in situ) PMID:26344136; (NF stage 10, RNA in situ) PMID:26344136
- nfatc3.S: (NF stage 15, RNA in situ) PMID:16571629; (NF stage 26, RNA in situ) PMID:16571629; 3 more
- nfkb2.L: (NF stage 13 to 21, RNA in situ) PMID:9461408
- nfya.S: (NF stage 10 to 20, RNA in situ) PMID:25403746; (NF stage 18 to 20, RNA in situ) PMID:25403746
- ngfr.L: (NF stage 12.5 to 13, RNA in situ) PMID:27091726; (NF stage 13 to 21, RNA in situ) PMID:27091726
- nhlh1.L: (NF stage 35 and 36, RNA in situ) PMID:10603358; (NF stage 14, RNA in situ) PMID:10603358; 4 more
- nkain4.L: (NF stage 18, RNA in situ) PMID:15614783
- nkx1-2.L: (NF stage 12, RNA in situ) PMID:12710955; (NF stage 20, RNA in situ) PMID:12710955; 3 more
- nkx2-1.L: (NF stage 31, RNA in situ) PMID:15614781; (NF stage 12.5, RNA in situ) PMID:23064029; 6 more
- nkx2-2.S: (NF stage 17, RNA in situ) PMID:16973150; (NF stage 22, RNA in situ) PMID:21276789
- nkx2-3.S: (NF stage 37 and 38 to 40, RNA in situ) PMID:11076677; (NF stage 27 to 29/30, RNA in situ) PMID:11076677; 1 more
- nkx2-5.L: (NF stage 25, RNA in situ) PMID:21490068; (NF stage 41, RNA in situ) PMID:21490068; 2 more
- nkx3-1.L: (NF stage 28, RNA in situ) PMID:20667918; (NF stage 35 and 36 to 42, RNA in situ) PMID:9013932; 1 more
- nkx3-2.S: (NF stage 45, RNA in situ) PMID:25446275; (NF stage 35 and 36 to 37/38, RNA in situ) PMID:25446275; 1 more
- nkx3-3.S (NK3 homeobox 2 S homeolog): (NF stage 35 and 36, RNA in situ) PMID:25446275; (NF stage 45, RNA in situ) PMID:25446275; 3 more
- nkx6-1.L: (NF stage 13, RNA in situ) PMID:26443638; (NF stage 13, RNA in situ) PMID:21035438; 4 more
- nkx6-2.L: (NF stage 12, RNA in situ) PMID:22309705; (NF stage 17, RNA in situ) PMID:21035438; 8 more
- nkx6-2.S: (NF stage 15, RNA in situ) PMID:21806971
- nkx6-3.L: (NF stage 2 (2-cell) to 44, RNA in situ) PMID:17450377
- nlk.L: (NF stage 14, RNA in situ) PMID:12047350; (NF stage 11, RNA in situ) PMID:12047350; 1 more
- nme4.L: (NF stage 18, RNA in situ) PMID:19123928; (NF stage 29 and 30, RNA in situ) PMID:19123928; 1 more
- noct.L: (NF stage 39, RNA in situ) PMID:18716681; (NF stage 15 to 16, RNA in situ) PMID:18716681; 2 more
- nodal2.L: (NF stage 10.5, RNA in situ) PMID:16936074
- nodal3.L: (NF stage 10.5, RNA in situ) PMID:18510931
- nodal5.L: (NF stage 8 to 9, RNA in situ) PMID:22992953
- nog.L: (NF stage 35 and 36, RNA in situ) PMID:16938438; (NF stage 14, RNA in situ) PMID:18521943; 7 more
- nog2.L: (NF stage 17, RNA in situ) PMID:15567718; (NF stage 15, RNA in situ) PMID:16168719; 5 more
- nog4.L: (NF stage 15, RNA in situ) PMID:27389985; (NF stage 18, RNA in situ) PMID:27389985; 1 more
- nog4.S: (NF stage 18, RNA in situ) PMID:16168719; (NF stage 26, RNA in situ) PMID:16168719; 7 more
- nono.L: (NF stage 3 (4-cell) to 6.5, RNA in situ) PMID:22252489; (NF stage 20, RNA in situ) PMID:16281171; 7 more
- nop14.L (NOP14 nucleolar protein L homeolog): (NF stage 12 to 13, RNA in situ) PMID:24155242; (NF stage 14 to 18, RNA in situ) PMID:24155242; 3 more
- nop58.L: (NF stage 18 to 22, RNA in situ) PMID:15614783
- not.L: (NF stage 14, RNA in situ) PMID:21276789; (NF stage 35 and 36, RNA in situ) PMID:7916680; 1 more
- not.S: (NF stage 14, RNA in situ) PMID:16586351; (NF stage 14, RNA in situ) PMID:9533951; 4 more
- notch1.L: (NF stage 16, RNA in situ) PMID:16525062
- notch1.S: (NF stage 14 to 15, RNA in situ) PMID:17428460; (NF stage 15, RNA in situ) PMID:18855900; 7 more
- notch2.S: (NF stage 14 to 24, RNA in situ) PMID:18057103; (NF stage 15, RNA in situ) PMID:19253409
- notum.L: (NF stage 13, RNA in situ) PMID:25771893; (NF stage 11, RNA in situ) PMID:25771893; 2 more
- nppa.L: (NF stage 17, RNA in situ) PMID:37162198
- nppc.L: (NF stage 16, RNA in situ) PMID:37162198
- npr2.L: (NF stage 28, RNA in situ) PMID:37162198; (NF stage 17, RNA in situ) PMID:37162198
- npr3.L: (NF stage 13, RNA in situ) PMID:37162198; (NF stage 26, RNA in situ) PMID:37162198; 6 more
- nr1i2.S (nuclear receptor subfamily 1 group I member 2 S homeolog): (NF stage 25, RNA in situ) PMID:10761858
- nr2e1.S: (NF stage 15, RNA in situ) PMID:12944429
- nr2f2.L: (NF stage 18, RNA in situ) PMID:8652410; (NF stage 31, RNA in situ) PMID:8652410
- nr2f5.S (nuclear receptor subfamily 2, group F, member 5 S homeolog): (NF stage 18, RNA in situ) PMID:8652410; (NF stage 31, RNA in situ) PMID:8652410; 2 more
